Organism: Canis lupus familiaris
Source: Gene Ontology annotations
Aspect: molecular function
Evidence codes: IBA biological aspect of ancestor; IEA electronic annotation

Genes annotated directly (2):
- ABCC5 (ATP binding cassette subfamily C member 5): enables, IEA
- ABCC11 (ATP binding cassette subfamily C member 11): enables, IBA; IEA

Further genes annotated to more specific terms (20):
A0A8I3Q5C3, LOC490131, LRRC8A, PANX1, SLC17A9, SLC25A17, SLC25A23, SLC25A31, SLC25A4, SLC25A41, SLC25A42, SLC25A47, SLC25A5, SLC25A51, SLC25A53, SLC25A6, SLC35B1, SLC35B2, SLC35B3, SLC46A2

GO term: purine nucleotide transmembrane transporter activity
Enables the transfer of a purine nucleotide, any compound consisting of a purine nucleoside esterified with (ortho)phosphate, from one side of a membrane to the other.
Identifier: GO:0015216
Parent terms: is a nucleotide transmembrane transporter activity
Child terms with annotated genes: adenine nucleotide transmembrane transporter activity (20); guanine nucleotide transmembrane transporter activity (3); purine ribonucleotide transmembrane transporter activity (17); purine nucleotide uniporter activity (1)
